Barley yellow mosaic virus isolate Yancheng: curated Gene Ontology annotations
Source: UniProt-GOA
Evidence codes: ISS sequence or structural similarity

host cell cytoplasmic vesicle (cellular component, GO:0044161)
- Q9YJW3 (Genome polyprotein 1): located in, ISS
